Gene set: CHiP TCF3-18467660
Species: Mus musculus
Database: Enrichr library ESCAPE
Study: PMID:18467660
Set type: gene sets from embryonic stem cell studies: binding targets, perturbation responses, interactions and screen hits
Resource: http://www.maayanlab.net/ESCAPE/

Genes (1388):
Lrp11 Selenoo Klkb1 Ppa1 Coro1c Ubap2l Atf1 Ranbp9 Dnaaf3 Hrk Tmem158 Acat1 Bcor Rab7 Ppp3cb Slc38a2 Pnrc1 Espn Srd5a3 Xpo6 Itsn2 Kcnh2 Gpbp1 BC020316 Zbtb14
Nanos1 Fam174a Tcea3 Rhog Gabrb3 Ubald2 Lrrc8c Colgalt2 Akap9 Slc30a4 Rabgef1 Pgls Fgfrl1 Brd1 Smtnl2 Sirt1 Wrap73 BC014761 Mid2 Cited4 Cpne2 Slc25a28 Gemin7 Camk2b Sema7a
AI646023 2410137M14Rik Rnf170 PPP1R3F-FOXP3 Whamm Rnf126 Amotl2 Mtmr3 Tesc Epc1 Prmt8 Pde4a BC004044 Ets1 Smad7 Slc22a23 AI593442 Ctbp2 Rpl21 Gpc4 Trp53 Spry1 Bnip2 Gpr26 Slc30a9
Tbrg1 BC046775 Actn4 Stac Bcan Tex264 Map4k5 Nap1l4 Kcna3 Tbl1xr1 Rpia Cited1 Gas1 Mesp1 Pank1 BC030946 Neurl1a Serbp1 Rev1 BC030477 Cdk16 BC039571 1700025G04Rik Sox11 Zcchc14
Tmem42 S1pr2 Per2 Slc25a46 Sfrp1 Bach2 Hspd1 Eif3b Naglu Agk Yeats2 Gba2 Elovl5 Gmfb Gpr150 Nckap1 Rab3ip Ppp1r3f Cux2 Foxl2 Ripk1 Gsk3b Riox1 Tcerg1l Phf6
BC018462 Noct MMS19L-UBTD1 C1ql2 Chchd7 Ehmt1 Slc30a1 X83328 Slc6a6 Zdhhc20 St3gal2 Slc1a4 Abtb2 Map3k5 Peli2 Igf2bp2 Klhl13 Tyro3 Gpam Map2k4 Usp15 Pum1 Nherf2 Gpsm1 Gnaq
Adam19 Med13l Elovl7 Dek AK122525 Mark1 BC072613 Pkd2 Cnot11 Aff4 Jph1 USP39-BC014685 Sec63 Flt3 Bmp7 Arcn1 SPINT2-PPP1R14A CDKN2C-FAF1 EVX2-HOXD13 Macroh2a1 RPL3-SYNGR1 Nkx6-2 Il6st Prkg1 Wnt1
Ch25h Dse Bola3 Brsk2 Itga6 BC021395 Klf3 Mogs Rims2 Slc35h1 Eogt Pou2f3 Itpk1 Acot7 Gjb2 MMU-MIR-196B Oxld1 Hivep2 Slitrk5 Zfp36l2 Pofut4 Sbk1 Spred1 Strap Kctd12
Bfsp1 Smim5 Bard1 Map1lc3a Camk2g BC089491 Ihh Fam72a RBMXRT-2410193C02RIK Pbx3 Fbxl3 Stk38l Sox21 Pou3f2 Gja1 Ralbp1 Arhgap28 Abhd8 Pum2 Cabp7 Galr3 Pkd1 Ephx2 Foxg1 B3gat1
SETD3-CCNK Srebf2 Tbx1 RFNG-GPS1 Atxn1 Trim44 Txnrd3 Tusc1 Luc7l2 AI854703 Gpx3 Heca Naif1 Dennd2c Rasip1 Rad54l2 Nacc2 BC089553 Llgl1 Abhd17c C76566 Mettl9 Ttk Mecr Wac
Esx1 Oxct1 Acvr2a Lmx1a Rigi Mims2 Scmh1 Prdm6 Cidea 4632404H12RIK-UBE2Q Zfp524 Wsb2 Mir193a Tfe3 Dnaja2 Slc31a2 Sp8 Ksr1 Pop5 Rassf5 Lpcat4 Fzd5 Spats2 Man2a1 Acap3
Hnrnpl CCDC102A-GPR114 Gid4 Ptpra Sntb2 Dpf3 BC033915 Foxn2 Fam110b Phldb1 Trp53bp1 Pgghg Vrtn Eps15 Dnm1 Klhdc8a Cpsf4l Onecut2 BC060631 Adra2c Peg10 Tlnrd1 EWSR1-RHBDD3 Trib2 CRAT-PPP2R4
Rcn1 Zbtb49 Clptm1l Hes6 Ina Yars2 Itgb5 Pdzrn3 Ptp4a1 Mir9-2hg Evx1 Cttnbp2 Btbd9 Ankrd34b Trim24 Fzd1 Cldn3 AU014645 Bhlhe22 BC096618 Trim39 Naa60 Asic2 Nrbp1 Ube2j1
Ficd Slc24a4 Ube2d1 Smad1 Tcf15 Olig2 Gnaz Selenos Pdss1 Thbs2 Klhl9 Fam241b Larp1b Faah Ablim2 Bmp2 Marcks Sertad4 Fscn1 P4ha2 Adcy9 Adcy3 Tmem9b Rgs10 Dusp8
Map4k4 Mcl1 Axin2 Kndc1 Zdhhc2 Ctnnb1 Kdelr2 Adamts18 BC065080 Mapk9 Slmap Neo1 Vamp3 Ptges3 Fubp1 Cdk5rap2 Fkrp Cdx1 Casd1 Fgf9 Cnksr3 Fbxo21 Slc25a51 BC020002 Sac3d1
Sgpp1 Abhd17b PDE6D-COPS7B Sephs1 Ext2 Gpc3 Prss12 Kctd10 Fnip1 Foxo6 Cxxc5 Higd1a Cd47 Xkr4 Bmp2k Slc5a6 Usp10 HES3-ICMT Man1c1 ATPAF2-4933439F18RIK Ppm1a Pcbd2 Nr2f2 Lrrc47 Hdgfl3
St6galnac2 Tspan2 Nkain4 Ptma Fam114a2 Sash1 Nae1 Sirpa HISPPD2A-CKMT1 Ebf3 Tdrd3 Kcnc1 Cdh4 Slc35a3 Erbin Homer1 Dhx32 MBD6-DDIT3 Slc25a10 Casq2 Hey1 Fgf13 Cacng2 Frmd5 Plekho1
Casp3 Fgf18 Pkn1 Ube2v2 Cebpb A930012O16Rik BC046404 Ap3s1 BC051406 Fndc4 Tmem201 Lad1 Vps54 Dclk2 Vegfb Rsrp1 Pdk1 Git2 Mycn Tmed2 TAF5L-AK122209 B4galt5 Rhobtb3 Tgoln2 BC034864
Cpa2 Lrrc14 Adamts8 Eif5 Aspscr1 Mirlet7i Htra3 Rbbp7 Pdpn Uimc1 Pgcka1 Stmn2 Rmnd5a Ywhag Vwa2 Brwd1 Mir449a Tbc1d9 Fkbp1b P4htm Sft2d2 Fbxl5 Ranbp1 Ostm1 Bcl7a
BC005537 Tnpo1 Asxl1 Notch2 BC100358 Cnnm1 Hmgxb4 Nkain3 Lime1 Slc35b4 Tgm3 Baiap2l1 Clock Acot2 Fchsd2 SSBP4-LRRC25 Exosc2 Ccdc3 Gsc Utp14b Hbegf Cdk2ap1 Cyp2s1 Wdr1 BC049168
Tmem203 Crtap Sms Mfn2 Ahctf1 Adcy5 Fgfr2 Klf16 Ulk2 Wasl Ube2f Ankrd10 Ext1 Nrxn2 1110034A24RIK Zfp622 FKBP14-PLEKHA8 Adcy8 Lrig1 Aebp1 Map1s OAZ3-MRPL9 Il6ra Vav2 Ttc34
Slc12a2 Nck1 Eeig1 SMARCD2-TCAM1 Hoxa13 Tomm40l Zfp36l1 2310028H24RIK-DNAIC1 Sema6a Atad1 Lrpap1 Wipi2 Sall3 Msh2 Sntb1 Arhgap8 Pkp4 Sav1 Map2k1 Ifngr2 Htr7 Myrip Btf3l4 Mfsd12 Rnf38
Gpr176 Spag9 Tollip B4galt6 Phc1 Onecut3 Rab43 Sumo3 Tmem123 Henmt1 Uhrf2 Ythdf2 Mgat4b BC019537 DRAP1-AI837181 Cdc42 Sh3rf1 Bod1 Lims1 BC008155 She Fem1b Slk Usp25 Npr3
Ran Ccnl2 Leng8 9130023F12RIK Zfp593 Agps Adgra2 Itpr2 Comp Sel1l3 Wrnip1 Mrs2 Foxe3 Ppm1l Bag1 Ret Igfn1 Lmx1b Ado Uros Pknox2 Creb3l1 Ubqln1 Chrna7 Mindy3
Susd6 Sccpdh Cdk5r1 Ralgds Endod1 Scx Tm2d3 Grsf1 Homer2 Cpd Upf1 Ube2e3 Mad1l1 Lacc1 Plekhj1 BC050840 Klrg2 Spry2 Dag1 Macir Plcg2 P3h2 Ubfd1 Rnf144a Tapt1 Pld5
Sltm Capn7 Med17 Lbr Srsf7 Lap3 Fasn CENPC1-AI586015 Sulf2 Txndc5 Cdc42ep4 Kcnh1 Eomes Aamp Chml AI450540 Sox4 Rap1gds1 Ubc Spata6l Diablo Kitl Tmem132d Myo5a Zfp346
Marveld1 BC023444 Dock8 Dnajc5 Dnmt3b Mri1 Dpm1 Galnt4 Akt1 BC107399 Rmi2 Slc35e2 Ddhd1 Dtnb Cdk11b Zcrb1 BC060501 Map10 Kcns1 Pth2 Cbln1 Nkx6-1 Parp12 Ranbp2 Hlf
Dcaf12 Bnip3l Gjc1 Nrip1 Zc3h14 Rheb Zfp821 Cnih1 Cacna1h Notch4 RAD17-TAF9 Exoc8 Agap1 Sowaha Hsp90aa1 Rnf214 Zfp451 Ralgps2 Hif1a Cdc14b Eif4enif1 DOK1-LOXL3 Hs3st6 MAGEB3-CTDSPL2 Ptms
Tns2 BC042698 6430598A04RIK-TSC22D4 Ythdf1 Dusp10 Acbd3 Golph3 Adrb1 Zfp619 Kcnq2 Cdc42bpb Epop Pom121 Ppfia3 Zhx3 Rif1 Fst Neurl1b Bmp8a Wdr11 Nin Cse1l Efna5 Trim28 B430319F04Rik
Ess2 Rnf145 Pdp1 Ube2q2 Lemd2 Lrp1b Snapc2 Rab23 Tle1 Ssbp3 Pm20d2 Prkci Tmem168 Cnnm3 Rce1 Zfp422 Eif1a Srsf5 Mapk14 Pgp Satb2 BC083068 Cpne5 Scrib PUNC
Sinhcaf 5730494M16RIK-AW554918 Mxi1 Bmper BC087551 Reep1 Phlda2 Chd1l Foxe1 Csnk1g3 Fbxl14 Map3k2 Nfatc3 Map3k14 Mpp3 Uncx Ankrd12 Smc6 Lnpep Grin2d Raly Ptgfrn Tbc1d13 Lnpk Mir483
Snrnp70 Csk Tm9sf1 Cdkn2a Kcnn2 Rab6a Ncoa5 Brd4 Slc7a3 Ski Tbc1d10a Or2i1 Tuba1a CDX1-PDGFRB Snx24 Epb41l1 Nbl1 Syf2 Nrp2 Pef1 BC018465 Fcho2 Plekha1 Sik2 Gorasp2 Snta1
Donson ENSMUST00000082931 Lrrc58 Polg Hsd17b11 Cdc50b Fbxw4 Lypla1 Man1a2 Slc25a13 Rps8 Rgs9bp Cd2ap Srsf10 Slc25a36 Ptpn11 Pde8a Plekhh2 Insl5 Tlcd4 Plekhb1 Brsk1 Wnt4 Rpl28 Csf1
Polr3e Golim4 Oas2 Ammecr1 Senp6 Prdm4 Prkcb B4galnt1 Atxn2 Yrdc Lats2 Has3 Dnajc25 Mef2a Col2a1 1700123O20Rik Mapk8 Fbxl7 Josd1 Rhou Med25 Ppp3cc Ppp1r9a Gata2 Ube3a
Emc8 9430078G10Rik Commd3 Abhd5 Timd4 Exosc8 Nodal Hexb Col23a1 Tbx3 Arl4a Rspo4 Hoxd9 Shisa3 Sh2b1 Slc29a4 Jarid2 Sestd1 Cobll1 HRAS1-LRRC56 Klf2 Evl AB112350 Arih2 Mib1
Mapk6 BC094596 Zbtb17 Yy1 Sarm1 4931440P22Rik Smc3 Oprd1 Lrrn2 Sf1 Cyth1 Pde3b 1110020G09RIK Ube2i Puf60 Kcnb1 Nectin1 Usp13 N4bp2 Lmnb1 Fxr1 Nkx2-1 Arf1 Pcm1 Foxc1
Pawr 3110001K24RIK-GLUD1 Dok2 Ercc5 Cdc42se1 Rhof Cadps2 Drg1 BC027537 Mrpl9 2810025M15Rik Rrm2b Wdfy3 Syt14 Irx1 Map6 Lhfpl2 Gfer Kcnc4 Pkn2 Gng12 Lurap1l Kras Cbl Lefty2
B3galt6 Skil Plbd2 Bclaf3 Sypl2 Unc5b Zfp710 Tmem229a Srpk1 Atg4b Htra1 Hmgb3 Disc1 Kcna7 Creb1 Ppm1g Ubxn2a Usp3 Cask Mtmr12 Tspan9 Ankrd17 Utf1 Kit Slc5a11
Pdcd4 Wnt6 Foxa1 Prkaca Ankle2 4932413O14RIK-SHRM B4galt1 Zxdc Ccdc71l Wtip Topors Sp9 AB041550 Nell2 Htatip2 Ube2k Slc41a2 Hace1 Rgs17 Smad2 Gnb1 Fancm Phf13 Scrt1 Ephb4
Plcl2 Epm2a Ndufa13 BC029761 Rerg Cdca4 Atp10a Myod1 Fndc3a Fkbp1a Foxd1 Pccb Ptbp1 Btbd3 Pura Six1 Sox12 Lrrc41 Adam22 2610109H07RIK-MAD2L2 Syt2 Cebpa Smarca2 Gclm Anks6
Adam23 Ldlrad3 Rac3 Cadps Irf2bpl Lox Cacnb2 AI662250 Khdrbs1 Zbtb37 Myo1d Wwc2 Eml4 Eid2 ZBTB25-ZBTB1 Fmr1 Pcnx1 Ypel5 Atp2b1 Cpeb2 Fgf4 Dll4 Limch1 Zfp819 Nkd1
Setd5 Map1b Clec11a Fmnl1 Dhrs4 Dedd Rnf225 Dlk1 Pax6 Map3k6 Patz1 Ccnl1 Cacna2d1 Nrf1 Rbm14 Cst3 Lmo4 Igfbp3 Zbtb18 BC024652 Ncoa7 Stmn1 Tmem65 Prkaa1 Ube2n
Ankrd9 Zfx Neto1 Tspan14 Kcnmb2 Pou4f1 Copb1 Ffar4 Ube2o Fzd8 Cry1 BC022623 Pard6b Gad1 Eif5a2 Meaf6 Slc23a2 Large1 Klf5 5730596B20Rik Ddx3x Fgf5 Mir22 Ncbp2as2 Snx18
Slc9a2 Ptbp2 Hnrnpd Amigo2 Mb21d2 Slc2a13 Yaf2 D630039A03Rik AW049604 Megf9 Gbx2 Ndnf Sin3a Cbx7 Ppp2r5e Lef1 Foxo3 Wdr47 Plau Glud1 Galnt10 Trim36 Adgrb1 Phlda3 Lrrc42
HS2ST1-SEP15 AK3L1 Mtdh Kctd6 Zbtb1 Rpap3 Ero1a Mink1 Taf5 BC094925 Hgfac Fbrsl1 Gpc5 Vps13a Gigyf2 Ogt Dll1 BC028765 Dppa5a Pex6 Sh2b3 Uba52 Cadm1 Dbndd2 Zfp212
Tanc1 Pdrg1 Atp13a2 Sorcs3 A730089K16Rik Stk35 Irx3os Ntsr2 Foxf2 Prkab2 Wee1 Rspo1 BC062109 Igsf21 Trmt2a Ncapg2 Ubash3b Zfp276 Alpl Pcolce2 Atxn2l Rab38 Plxna1 Vav3 Sec24b
Nfib Mboat1 Basp1 Klf11 MMU-MIR-148A Creld2 Pdgfc Hck Gng10 Tmem64 Eed Rdx Frmd4b Utp18 Timp2 Slc35d3 Dact1 Stimate E2f1 Kifc3 Mllt6 Zfp384 Vangl1 Barhl2 Snx13
Plk5 Tcf3 Ywhaz Zfp326 Mpdz Galnt1 Srrm1 Hoxd13 Cct7 Lamc1 2010004O20RIK-CENTG3 Ccne2 Clmb Cyp4f39 Nipsnap2 Mkrn1 NM_001031814-NM_183267 Socs2 4930542C12Rik Fhod3 Slx9 Capn2 Nek7 Eya3 Qki
Ybx2 Fdx1 Setd7 Clk4 Adam15 Mtcp1 Xbp1 Inhbb 1700065D16Rik Irx2 Rpl26 Mex3d Dlgap3 Il17ra Bcl2l11 Plpp6 Mex3c Spats2l Ddx21 AA792894 Ccdc177 Kif2a Arhgap24 Adra2a Ssr1
BC065135 Ica1 Adrm1 Ccdc137 Cul1 Nfatc2 Tgfbr1 Rnf138 Fndc3c1 BC099973 Mxd4 Trim8 Ddah1 Ift140 Gdf3 Mxd1 Zfp579 Eif2ak3 Dmrt1 Heatr5a Tars3 Elavl2 Rgs7bp Fblim1 Tank
Rfxap Nudt4 Zswim5 E2f6 RPL7-RDH10 Galnt11 Seh1l Slc6a7 BC049816 Elk4 Pkia Lbx1 Dnajc27 Ctxn1 Kif13a Lancl3 2210016L21Rik Clcf1 Cdh15 E130308A19Rik Sox30 Dmtn Pou5f1 Scaf11 Pdik1l
Ctdp1 Tmem121b Pde5a P2rx4 Srf BCAP31-ABCD1 Atxn7 Onecut1 Hnrnpab Tmbim1 Pitpna Vps37a Slco2a1 CDCA2-KCTD9 PRKAG2-2900005J15RIK Hcrtr1 Aacs Rybp Pwwp2b Dusp2 Lpgat1 MRG1 Dmtf1 Pdcd7 BC064815
Id1 Insm1 D430041B17RIK Phtf2 Mia2 SGCE-PEG10 Cbx3 Pcdh7 AW456874 Gria4 Gm867 Ylpm1 Xrn2 Agtpbp1 Ankrd13c Golga7b Top2b Fam133b Olfm1 Smad5 Igsf11 Twf1 Slc39a10 Mafa 4930447C04Rik
FZD3-FBXO16 1700001O22Rik Cpsf7 Pard3 Pdgfa Ppa2 LOC628586 Cstf2 Bak1 B4galnt3 Gtf2f2 Morf4l1 Sowahb Reep3 Nub1 C1galt1 BC021881 Tent2 Uck2 Zfand5 PXMP4-ZFP341 Nkx2-4 Foxq1 Sfpq Srsf6
Hoxb13 Zmynd19 Trh Rad52 Hs6st2 OVOL1-GM962 Znrf2 Azi2 Fut8 DNAJC16-CASP9 Itgb1 Peak1 Nuak1 Fem1c IFITM2-IFITM1 Zfp532 Unc5c Ube3c Kdm1a Me2 Dmrta2 Vps26c Usp28 Whrn Herpud2
Ddx51 Zfp428 Zfp398 Plcg1 Drd4 Lhfpl5 Npas2 Vat1 Nup50 Cers6 Nptxr
